# abnormality of the periventricular white matter

Organism: Homo sapiens
Source: Harmonizome dataset HPO Gene-Disease Associations
Set type: phenotype
Association: gene-phenotype associations by mapping disease genes to disease phenotypes
Measurement: association by data aggregation

Genes (19):
AARS2, AP4B1, ARHGAP31, CYP27A1, DDHD2, FA2H, GLUL, LAMA1, LARGE1, MEF2C, OCRL, PC, PSAP, SEPSECS, SHANK3, SPG11, SUMF1, TREX1, TSEN54

Link: http://compbio.charite.de/hpoweb/showterm?id=HP:0002518
